microRNA: mmu-miR-383-3p
Species: Mus musculus
Database: DIANA-TarBase v9

Targets supported by HITS-CLIP (1):
Chd7
